# NADPH dehydrogenase activity

Organism: Aspergillus nidulans FGSC A4
Source: Gene Ontology annotations
Aspect: molecular function
Evidence codes: IBA biological aspect of ancestor; IEA electronic annotation

Catalysis of the reaction: NADPH + H+ + acceptor = NADP+ + reduced acceptor.

Genes annotated directly: enables, IBA (4):
ANIA_04145 ANIA_05228 ANIA_09345 hxnT

Genes annotated directly: enables, IEA (6):
- ANIA_00330 (NADH:flavin oxidoreductase/NADH oxidase)
- ANIA_01882 (NADH:flavin oxidoreductase/NADH oxidase)
- ANIA_02706 (putative cytochrome CYP56B1)
- ANIA_06753 (NADH:flavin oxidoreductase/NADH oxidase)
- ANIA_09044 (uncharacterized protein)
- cprA (NADPH--hemoprotein reductase cprA)

Further genes annotated to more specific terms (8):
orsE, ANIA_03339, ANIA_08330, cipB, ANIA_01030, ANIA_00158, ANIA_01312, ANIA_03995

Identifier: GO:0003959
Parent terms: is a oxidoreductase activity, acting on NAD(P)H
Child terms with annotated genes: quinone reductase (NADPH) activity (8)
